Gene set: cgn
Species: Homo sapiens
Database: Harmonizome dataset GeneRIF Biological Term Annotations
Description: cingulin.  (NCBI Entrez Gene Database, 57530)
Set type: biological term
Association: gene-biological term associations from literature-supported statements describing functions of genes
Measurement: association by literature curation

Genes (8):
CDH1, CGN, CGNL1, CLDN4, HSPA4, KLK10, MPO, RACGAP1
